# IFNA21

Organism: Homo sapiens
Source: Harmonizome dataset Pathway Commons Protein-Protein Interactions
Set type: interacting protein
Association: protein-protein associations from low-throughput or high-throughput protein-protein interaction data
Measurement: association by data aggregation

interferon, alpha 21. This gene is a member of the alpha interferon gene cluster on the short arm of chromosome 9. Interferons are cytokines produced in response to viral infection that mediate the immune response and interfere with viral replication. The encoded protein is a type I interferon and may play a specific role in the antiviral response to rubella virus. [provided by RefSeq, Sep 2011] (NCBI Entrez Gene Database, 3452)

Genes (9):
- IFNAR1 (interferon alpha and beta receptor subunit 1)
- JAK1 (Janus kinase 1)
- PTPN1 (protein tyrosine phosphatase non-receptor type 1)
- PTPN11 (protein tyrosine phosphatase non-receptor type 11)
- PTPN6 (protein tyrosine phosphatase non-receptor type 6)
- SOCS1 (suppressor of cytokine signaling 1)
- SOCS3 (suppressor of cytokine signaling 3)
- STAT1 (signal transducer and activator of transcription 1)
- TYK2 (tyrosine kinase 2)

Link: http://www.ncbi.nlm.nih.gov/gene/3452
